malocclusion
Rattus norvegicus, Rat Genome Database, Mammalian Phenotype annotations

perturbations in the normal patterned arrangement of the teeth or alignment of the jaw, resulting in the incorrect position of biting or chewing surfaces of the upper and lower teeth

Identifier: MP:0000120
Synonyms: bad bite; dental malocclusion; malalignment of upper and lower dental arches; malocclusion of teeth; misalignment of upper and lower dental arches
Parent terms: is a misaligned teeth

Genes whose perturbation gives this phenotype (1):
- Mecp2 (methyl CpG binding protein 2): PMID:27313794; PMID:27329765
